Organism: Homo sapiens
Source: Gene Ontology annotations
Aspect: cellular component
Evidence codes: IEA electronic annotation; ISS sequence or structural similarity

Genes annotated directly (3):
- MAP1B (microtubule associated protein 1B): located in, ISS; IEA
- SLC30A3 (solute carrier family 30 member 3): located in, IEA
- SLC4A8 (solute carrier family 4 member 8): located in, ISS (part of hippocampus stratum lucidum); IEA

Further genes annotated to more specific terms (3):
- MAPK8IP1 (mitogen-activated protein kinase 8 interacting protein 1)
- MICAL1 (microtubule associated monooxygenase, calponin and LIM domain containing 1)
- TNN (tenascin N)

GO term: hippocampal mossy fiber
An axon of a hippocampal granule cell, including dentate gyrus granule cell and CA3 granule cell, characterized by expansions (mossy fiber expansions) giving the fibers a mossy appearance. These unmyelinated axons were first described by Ramon y Cajal.
Identifier: GO:0097457
Parent terms: is a axon
Child terms with annotated genes: dentate gyrus mossy fiber (1); hippocampal mossy fiber expansion (2)
